Transcription factor: E2f8 (E2F transcription factor 8)
Species: Mus musculus
Database: DoRothEA, low-confidence levels D and E
Confidence scale: A (highest, curated) to E (lowest, predicted from motifs or co-expression)

Confidence E, negative mode of regulation (1):
E2f1

Confidence E, positive mode of regulation (789):
2200002D01Rik, 2610028H24Rik, 4833420G17Rik, 4930433I11Rik, Abat, Abca13, Abcc3, Abhd15, Acp3, Adamtsl1, Agr3, Ahcyl2, Aldh6a1, Amigo1, Ammecr1, Amn, Ankef1, Ankrd37, Ankrd39, Anks1b, Anln, Ano9, Anxa6, Aoc1, Aoc1l1,
Aoc1l2, Aoc1l3, Ap1s1, Apeh, Arhgap11a, Arl11, Armc6, Asf1b, Aspm, Atad3a, Atf7, Atn1, Atp2b3, Atp5if1, Aurka, Aurkb, AY761185, B3gnt3, Baz1b, Baz2b, BC028528, Birc5, Blm, Blnk, Bltp1,
Bnc2, Boll, Bora, Brca1, Brca2, Brd2, Bri3bp, Brip1, Brms1l, Brpf3, Bub1, Bub1b, Bud13, C1qtnf7, Casp3, Catsper4, Cbln3, Ccdc148, Ccdc150, Ccdc34, Ccdc77, Ccdc90b, Ccna2, Ccnb1, Ccnb1ip1,
Ccnb2, Ccnd1, Ccne1, Ccnf, Ccrl2, Cd320, Cdc20, Cdc23, Cdc25a, Cdc25c, Cdc45, Cdc6, Cdca2, Cdca3, Cdca5, Cdca7, Cdca8, Cdcp1, Cdk1, Cdkn1a, Cdkn2b, Cdkn3, Cdt1, Ceacam1, Ceacam10,
Ceacam2, Celf1, Celsr1, Cenpa, Cenpe, Cenpf, Cenpi, Cenpk, Cenpm, Cenpn, Cenpo, Cenpu, Cenpw, Cep55, Cep85, Cep85l, Cfap206, Chaf1a, Chaf1b, Chek1, Chodl, Chrd, Cip2a, Cisd1, Cit,
Ckap2, Ckap2l, Ckap4, Cks2, Clca2, Clcnka, Clcnkb, Clspn, Cluh, Cnfn, Cnn3, Cnnm1, Coro2a, Coxfa4l3, Crem, Csta1, Csta2, Csta3, Cstdc4, Cstdc5, Cstdc6, Ctnnbl1, Ctss, Cxcr2, Cybb,
Cyp2e1, Cyp2j13, Cyp2j9, Cyp2s1, Daglb, Dars2, Daxx, Dbf4, Dbi, Dcun1d1, Ddb2, Ddias, Ddx5, Ddx55, Def6, Defa17, Defa2, Defa20, Defa21, Defa22, Defa23, Defa24, Defa25, Defa26, Defa27,
Defa28, Defa29, Defa3, Defa30, Defa31, Defa32, Defa33, Defa34, Defa35, Defa36, Defa37, Defa38, Defa39, Defa40, Defa41, Defa42, Defa43, Defa5, Dennd2d, Dennd4c, Depdc1a, Depdc1b, Dgcr8, Dgkd, Dhfr,
Dhrs7b, Dhx30, Dhx40, Diaph3, Dio3, Dlgap5, Dnaaf9, Dock2, Dop1b, Dpp3, Dqx1, Dsg3, Dtl, Dtx3l, E2f2, E2f7, Eaf1, Ebna1bp2, Ect2, Eda2r, Edaradd, Efcab11, Elp4, Eme1, Eml2,
Eno2, Ep300, Epc1, Ephb4, Ephx3, Epyc, Erc1, Ercc6l, Erg, Esco2, Espl1, Esr1, Esrp2, Etv4, Exo1, Exog, Ezh2, Faah, Fabp5, Fam178b, Fanca, Fancd2, Fanci, Fbxl15, Fbxo16,
Fbxo43, Fcgrt, Fcrlb, Fdps, Fen1, Fermt1, Fignl1, Flt3l, Foxm1, Frmd7, Frmpd2, Frrs1, Fryl, Gabarap, Gale, Galnt5, Galnt6, Gcnt2, Gen1, Ggh, Gins1, Gins2, Gins4, Gltp, Gmds,
Gmip, Gmnn, Gna15, Got1, Gpat2, Grhl2, Gsdmc, Gsdmc2, Gsdmc3, Gsdmc4, Gsn, Gss, Gtpbp1, Gtse1, H2az1, Hand2, Has2, Haspin, Haus4, Hcrtr1, Hells, Hinfp, Hjurp, Hk3, Hmcn1,
Hmga1, Hmga1b, Hmgb2, Hmgb3, Hmmr, Hnrnpf, Hormad1, Hpdl, Hrob, Hs3st5, Hsd17b4, Hsd17b8, Hsdl2, Hspb1, Htr6, Icam4, Idh2, Ifitm5, Igsf9, Ikbke, Il22ra1, Il2ra, Il6st, Incenp, Inppl1,
Ints14, Ints7, Ipo9, Iqank1, Iqgap1, Iqgap3, Irf5, Irs4, Itgb6, Kcnc1, Kcne3, Kcnk10, Kcnn1, Kcnn2, Kcnq1, Kctd5, Kdg4, Kdm5a, Khnyn, Kif11, Kif13b, Kif14, Kif15, Kif18a, Kif18b,
Kif20a, Kif20b, Kif22, Kif23, Kif24, Kif2c, Kif4, Kifc1, Kifc5b, Klhl3, Klk1, Klk1b1, Klk1b11, Klk1b16, Klk1b21, Klk1b22, Klk1b24, Klk1b26, Klk1b27, Klk1b3, Klk1b4, Klk1b5, Klk1b8, Klk1b9, Knl1,
Knstrn, Kntc1, Kremen2, L1cam, Lamb3, Larp7, Ldb2, Lgals1, Lgals3bp, Lgals9, Lin52, Lman2l, Lmbrd1, Lmnb1, Lpar3, Lpar5, Lrguk, Lrrc37a, Lrrc4, Lrrk1, Ltbp4, Lyrm2, Lyz3, Macc1, Macroh2a2,
Mad2l1, Map1lc3a, Map2k6, Mapk8ip1, Marchf5, Mastl, Mbd6, Mcm10, Mcm2, Mcm4, Mcm5, Mcu, Mdh1, Me3, Med9, Melk, Metrnl, Mex3c, Mfap1a, Mfap1b, Mfge8, Mgme1, Micu1, Mki67, Mlph,
Mlxipl, Mms22l, Mnd1, Mov10, Mrps25, Mrps33, Ms4a10, Ms4a15, Mst1r, Mtfr1, Mtfr2, Mthfd1, Mtrf1l, Mug1, Mug2, Mvb12b, Myadml2, Myb, Mybl2, Myc, Myd88, Myo18b, Myo1f, Mzb1, Nat1,
Nat2, Nat3, Nav2, Ncapd3, Ncapg, Ncapg2, Ncaph, Nckap5l, Ncoa3, Ndc80, Ndufc1, Nectin1, Nek2, Nfe2l2, Nfya, Nfyc, Nherf1, Ninj2, Nipsnap1, Nog, Nox4, Npas3, Npl, Nqo1, Ntng1,
Nuf2, Nusap1, Nxph2, Odad3, Oip5, Olig3, Or13g1, Or4c107, Or4c108, Or4c109, Or4c110, Or4c111, Or4c112, Or4c113, Or4c114, Or4c115, Or4c116, Or4c117, Or4c118, Or4c119, Or4c120, Or4c121, Or4c122, Or4c124, Or4c15,
Or4c15b, Orc1, Orc6, Oxgr1, Oxr1, P3h2, Pabir3, Papss1, Paqr4, Parpbp, Pask, Paxbp1, Pbk, Pbx2, Pclaf, Pcna, Pcsk4, Pcsk9, Pdcd1lg2, Pde1a, Pde4b, Pdgfra, Pgd, Pglyrp3, Phf19,
Pi4k2a, Pif1, Pign, Pigr, Pik3c2b, Pimreg, Pkia, Pkmyt1, Pkp4, Plac8, Plek2, Plekhg1, Plk1, Plk4, Pls1, Plxdc2, Plxna3, Pmfbp1, Poc1a, Pole2, Polq, Ppfia3, Ppp1r14c, Ppp1r42, Ppp2r2c,
Prc1, Prim1, Prkcsh, Prkdc, Prkn, Prr11, Prss16, Prss21, Psd, Ptpn6, Ptprr, Pttg1, Pycard, Rab27b, Rab2a, Rabl6, Racgap1, Rad51, Rad51ap1, Rad54b, Rad54l, Rad9b, Ranbp1, Ranbp3, Rap2b,
Rara, Rbm47, Rcc2, Reep6, Rfx5, Rgs10, Rgs13, Rgs14, Rhbdl2, Ribc1, Ribc2, Rilp, Rmi2, Rnf121, Rnf182, Rnf32, Rps6ka1, Rps6ka3, Rrm1, Rrm2, Rrn3, Rsrc2, Rtkn2, Runx1, Sack1d,
Samd13, Sapcd2, Sav1, Scimp, Scmh1, Sec16a, Sema6d, Septin9, Serpina6, Serpine2, Sfn, Sgo1, Sgo2a, Sgo2b, Sh3d19, Sh3kbp1, Sh3rf2, Shcbp1, Shmt1, Shprh, Shroom1, Sik2, Sirt3, Six6, Ska1,
Ska3, Skap2, Slbp, Slc12a5, Slc12a8, Slc1a5, Slc22a2, Slc28a3, Slc38a1, Slc4a5, Slc51a, Slc52a3, Slc6a16, Slfn8, Slfn9, Sltm, Smc2, Smc4, Snapc5, Snx10, Snx21, Sord, Sox21, Sp7, Spaca6,
Spag5, Spc24, Spc25, Spdya, Spire1, Srgn, Srr, Srsf1, Sstr3, Ssxa1, Ssxb1, Ssxb10, Ssxb13, Ssxb2, Ssxb3, Ssxb5, Ssxb6, Ssxb8, Ssxb9, St3gal4, Stac3, Stag1, Stag2, Stfa1, Stfa2,
Stfa2l1, Stfa3, Stil, Stmn1, Stmp1, Stt3a, Stxbp6, Styk1, Sugp2, Suox, Suz12, Syk, Syne2, Tacc2, Tacc3, Tal1, Taok3, Tbc1d1, Tcf19, Tdp1, Tead3, Tecpr2, Tedc2, Tes3-ps, Tesmin,
Tex28, Tfap2e, Tfdp1, Tfg, Tfr2, Thoc2, Tiam2, Ticrr, Tk1, Tmcc2, Tmcc3, Tmem102, Tmem120a, Tmem121, Tmem19, Tnfrsf11a, Tnfsf11, Top2a, Tor3a, Tpd52l2, Tpp1, Tpx2, Trim14, Trip13, Trmt112,
Trmt2a, Troap, Trp53i13, Trp53rka, Trp53rkb, Trp73, Tsga10, Tshz1, Tspyl2, Ttc39a, Ttc7, Ttk, Ttll4, Tub, Tuba3a, Txndc17, Tyms, Ube2c, Ube2t, Ucp2, Ufd1, Uhrf1, Upb1, Usp32, Usp47,
Usp8, Vamp8, Vav3, Vdr, Vezf1, Vgll1, Vrk1, Washc3, Wdhd1, Wdpcp, Wdr62, Wdr76, Wdr82, Wdr90, Wee1, Whrn, Wipf1, Wnt5b, Xirp1, Xrcc2, Yme1l1, Zcwpw1, Zdhhc13, Zeb1, Zfp354b,
Zfp367, Zfp36l1, Zfp395, Zfp457, Zfp595, Zfp738, Zfp827, Zfp953, Zic4, Zmym3, Zmynd19, Zwilch, Zwint, Zyg11b
